GO term: positive regulation of protein K48-linked ubiquitination
Species: Mus musculus
Database: Gene Ontology annotations
Description: Any process that activates or increases the frequency, rate or extent of protein K48-linked ubiquitination.
Identifier: GO:1902524
Synonyms: positive regulation of protein K48-linked polyubiquitination; up regulation of protein K48-linked polyubiquitination; up regulation of protein K48-linked ubiquitination; up-regulation of protein K48-linked polyubiquitination; up-regulation of protein K48-linked ubiquitination; upregulation of protein K48-linked polyubiquitination
Parent terms: is a regulation of protein K48-linked ubiquitination; is a positive regulation of protein polyubiquitination
Regulates: positively regulates protein K48-linked ubiquitination
Aspect: biological process
Evidence codes: IDA direct assay; IEA electronic annotation; ISO sequence orthology; ISS sequence or structural similarity

Genes annotated directly (3):
- Birc2 (baculoviral IAP repeat-containing 2): involved in, ISS; IEA; ISO
- Gabarap (gamma-aminobutyric acid receptor associated protein): involved in, ISS; IEA; ISO
- Nmi (N-myc (and STAT) interactor): acts upstream of or within, IDA (positively regulates protein K48-linked ubiquitination) PMID:23956435
